Gene list: Acute myeloblastic leukemia type 4
Species: Homo sapiens
Database: Enrichr library Rare Diseases GeneRIF Gene Lists
Set type: genes associated with a disease
Resource: https://www.ncbi.nlm.nih.gov/gene/about-generif

Genes (204):
ABCB1, ABCC11, ABL1, AFF1, ANGPT2, ASXL1, ASXL2, AXL, B4GALT1, B4GALT5, BAALC, BCL11A, BCL2, BCR, BIRC5, BLM, BLNK, BLTP2, BRD4, CALR, CAMK2G, CAMK4, CAMLG, CBFB, CCP110,
CD244, CD276, CD300LF, CD33, CD34, CD4, CD93, CD96, CDC25A, CDKN1B, CDKN2B, CEBPA, CLC, CLEC12A, CLEC5A, CLEC7A, CSF1R, CSF2, CSF3R, CTLA4, CXCL12, CXCR4, CYBA, CYP1A1, CYP2B6,
CYP3A4, CYP3A5, DAPK1, DCK, DDR1, DDX18, DEK, DNMT3A, E2F1, EP300, EPAS1, EPB41, ERG, ETV6, F13A1, F2R, FAS, FGFR1, FGFR3, FIS1, FLT3, FLT3LG, FOXA2, FYN, G6PC3,
GAB1, GATA2, GATA3, GLS, GRAP2, GRN, GSTM1, GSTP1, GSTT1, HK3, HLA-A, HLA-B, HLA-C, HLA-DPB1, HLA-DRB1, HOXA10, HOXA11, HOXA13, HOXA4, HOXA9, HOXB2, HOXB3, HPSE, HRAS, IDH1,
IDH2, IGF1R, IKZF1, IL3RA, IL6, INPP4B, IRF2, ITPR2, JAK2, KAT6A, KIR2DL4, KIT, KLF4, KLF5, KMT2A, KRAS, LGALS1, LGALS12, LGALS2, LIPG, LTB4R, MCL1, MDM2, MDM4, MECOM,
MEIS1, MIR10A, MIR155, MIR199B, MIR34A, MIRLET7A3, MIXL1, MLLT1, MLLT10, MME, MMP2, MMP9, MPL, MTHFR, MYBL2, MYC, MYD88, MYH11, NAT2, NCAM1, NF1, NFE2L2, NOX4, NPM1, NQO1,
NRAS, NRP1, NRP2, NSD1, NUP98, PADI4, PDCD1, PDCD7, PIK3CA, PIP4K2A, PLCB1, PLK2, PML, PODXL, PRAME, PTPMT1, PTPN1, PTPN11, PTPN2, PTPN6, RAD51, RMI1, RPS6KA2, RUNX1, RUNX1T1,
RXRA, SIAH1, SIAH2, SLC2A1, SMPD1, SPARC, SPI1, SRSF2, STAT3, TCF12, TERT, TET2, TICAM1, TLR2, TOP1, TOP2B, TOP3A, TP53, TPMT, U2AF1, UBE3A, WDR4, WT1, XAGE1A, XPC,
XRCC3, ZMYM2, ZNF384, ZRSR2
